Gene list: Vorinostat BOSS
Species: Homo sapiens
Database: Enrichr library DSigDB
Set type: genes related to a drug: targets, kinase assay hits, perturbation signatures and literature links
Resource: http://tanlab.ucdenver.edu/DSigDB/DSigDBv1.0/

Genes (83):
ABCA1, ACE, ATP8A2, AURKB, AURKC, BCL2, BCL2L1, CASP3, CASP8, CASP9, CBX8, CCNB1, CD4, CDH2, CDKN2A, CDT1, CFLAR, CFTR, CHEK1, CSH1, CX3CR1, CYCS, DAND5, DDR2, EGF,
EGFR, ELF3, EPHB2, ERBB2, ESR1, GJA1, GMNN, H2AX, HDAC1, HDAC2, HDAC3, HDAC4, HDAC6, HDAC7, HDAC9, HSPA4, IL10, IL2, IL6, INS, IRF6, KALRN, MAPK3, MCL1, MDM2,
MDM4, MITF, MMP9, MTOR, MYC, NFE2L2, NR0B1, NR3C1, NSG1, PAK3, PARP2, PAX3, PAX8, PCNA, PGP, PPARG, PRDX2, SETD2, SMC3, STAT3, TAOK1, TDP1, TIMM8A, TNF, TNFRSF10B,
TNFSF10, TP53, TPM3, TSC1, TUBE1, TYMS, VEGFA, XIAP
